# TG(15:0/22:4(7Z,10Z,13Z,16Z)/22:5(4Z,7Z,10Z,13Z,16Z))

Organism: Homo sapiens
Source: Harmonizome dataset HMDB Metabolites of Enzymes
Set type: metabolite
Association: protein-metabolite associations by manual literature curation
Measurement: association by literature curation

Genes (34):
MGLL, SLC27A1, LIPC, MOGAT1, APOE, PLB1, CETP, PNLIPRP2, LIPA, LPL, CPT1A, LIPE, PNLIP, APOA4, CD36, APOB, DGAT2, LIPF, PNPLA3, APOA1, LIPG, CES1, PNLIPRP1, CPT1B, MOGAT2,
CPT2, P4HB, CEL, PNPLA4, APOC3, MOGAT3, DGAT1, APOA5, MTTP

Link: http://www.hmdb.ca/metabolites/HMDB43590
